Organism: Homo sapiens
Source: miEAA, miRWalk GO mature

microRNAs (282):
hsa-let-7a-5p, hsa-let-7b-5p, hsa-let-7c, hsa-let-7c-5p, hsa-let-7d-3p, hsa-let-7d-5p, hsa-let-7e-5p, hsa-let-7f-5p, hsa-let-7g-5p, hsa-let-7i-5p, hsa-miR-1-3p, hsa-miR-100-5p, hsa-miR-101-3p, hsa-miR-103a-3p, hsa-miR-106a-5p, hsa-miR-106b-3p, hsa-miR-106b-5p, hsa-miR-107, hsa-miR-10a-3p, hsa-miR-10a-5p, hsa-miR-10b-5p, hsa-miR-1180-3p, hsa-miR-122-5p, hsa-miR-1224-3p, hsa-miR-1226-3p,
hsa-miR-1227-3p, hsa-miR-1229-3p, hsa-miR-1236-3p, hsa-miR-124-3p, hsa-miR-125a-3p, hsa-miR-125a-5p, hsa-miR-125b-2-3p, hsa-miR-125b-5p, hsa-miR-126-3p, hsa-miR-1260a, hsa-miR-1260b, hsa-miR-127-3p, hsa-miR-128-3p, hsa-miR-1285-3p, hsa-miR-129-2-3p, hsa-miR-129-5p, hsa-miR-1292-5p, hsa-miR-1296-5p, hsa-miR-1301-3p, hsa-miR-1307-3p, hsa-miR-130a-3p, hsa-miR-130b-3p, hsa-miR-130b-5p, hsa-miR-132-3p, hsa-miR-133a-3p,
hsa-miR-133b, hsa-miR-134-5p, hsa-miR-135a-5p, hsa-miR-135b-5p, hsa-miR-137-3p, hsa-miR-138-5p, hsa-miR-139-5p, hsa-miR-140-3p, hsa-miR-140-5p, hsa-miR-141-3p, hsa-miR-142-3p, hsa-miR-142-5p, hsa-miR-144-3p, hsa-miR-145-5p, hsa-miR-146a-5p, hsa-miR-146b-5p, hsa-miR-148a-3p, hsa-miR-148b-3p, hsa-miR-149-3p, hsa-miR-149-5p, hsa-miR-150-5p, hsa-miR-151a-3p, hsa-miR-151a-5p, hsa-miR-153-3p, hsa-miR-155-5p,
hsa-miR-15a-3p, hsa-miR-15a-5p, hsa-miR-15b-5p, hsa-miR-16-5p, hsa-miR-17-3p, hsa-miR-17-5p, hsa-miR-181a-3p, hsa-miR-181a-5p, hsa-miR-181b-5p, hsa-miR-181c-5p, hsa-miR-181d-5p, hsa-miR-182-5p, hsa-miR-183-5p, hsa-miR-184, hsa-miR-185-5p, hsa-miR-186-5p, hsa-miR-188-5p, hsa-miR-18a-3p, hsa-miR-18a-5p, hsa-miR-18b-5p, hsa-miR-191-5p, hsa-miR-1914-5p, hsa-miR-192-5p, hsa-miR-193a-3p, hsa-miR-193a-5p,
hsa-miR-193b-3p, hsa-miR-194-5p, hsa-miR-195-5p, hsa-miR-196a-5p, hsa-miR-196b-5p, hsa-miR-197-3p, hsa-miR-199a-3p, hsa-miR-199a-5p, hsa-miR-199b-5p, hsa-miR-19a-3p, hsa-miR-19b-3p, hsa-miR-200a-3p, hsa-miR-200b-3p, hsa-miR-200c-3p, hsa-miR-202-3p, hsa-miR-203a-3p, hsa-miR-204-5p, hsa-miR-205-5p, hsa-miR-206, hsa-miR-208a-3p, hsa-miR-20a-5p, hsa-miR-20b-5p, hsa-miR-21-5p, hsa-miR-210-3p, hsa-miR-211-5p,
hsa-miR-212-3p, hsa-miR-214-3p, hsa-miR-215-5p, hsa-miR-216a-5p, hsa-miR-217-5p, hsa-miR-218-5p, hsa-miR-22-3p, hsa-miR-221-3p, hsa-miR-221-5p, hsa-miR-222-3p, hsa-miR-223-3p, hsa-miR-224-5p, hsa-miR-23a-3p, hsa-miR-23a-5p, hsa-miR-23b-3p, hsa-miR-24-3p, hsa-miR-25-3p, hsa-miR-26a-5p, hsa-miR-26b-5p, hsa-miR-27a-3p, hsa-miR-27b-3p, hsa-miR-28-5p, hsa-miR-296-3p, hsa-miR-29a-3p, hsa-miR-29b-3p,
hsa-miR-29c-3p, hsa-miR-301a-3p, hsa-miR-302a-3p, hsa-miR-302b-3p, hsa-miR-302c-3p, hsa-miR-302d-3p, hsa-miR-30a-3p, hsa-miR-30a-5p, hsa-miR-30b-5p, hsa-miR-30c-1-3p, hsa-miR-30c-5p, hsa-miR-30d-5p, hsa-miR-30e-5p, hsa-mir-31, hsa-miR-31-5p, hsa-miR-3176, hsa-miR-3177-3p, hsa-miR-32-5p, hsa-miR-320a-3p, hsa-miR-320b, hsa-miR-320c, hsa-miR-324-3p, hsa-miR-324-5p, hsa-miR-326, hsa-miR-328-3p,
hsa-miR-330-3p, hsa-miR-330-5p, hsa-miR-331-3p, hsa-miR-335-5p, hsa-miR-337-3p, hsa-miR-338-3p, hsa-miR-339-5p, hsa-miR-33a-5p, hsa-miR-340-5p, hsa-miR-342-3p, hsa-miR-342-5p, hsa-miR-346, hsa-miR-34a-5p, hsa-miR-34b-3p, hsa-miR-34b-5p, hsa-miR-34c-5p, hsa-miR-361-3p, hsa-miR-361-5p, hsa-miR-362-3p, hsa-miR-365a-3p, hsa-miR-372-3p, hsa-miR-373-3p, hsa-miR-374a-5p, hsa-miR-374b-5p, hsa-miR-375-3p,
hsa-miR-378a-3p, hsa-miR-380-5p, hsa-miR-383-5p, hsa-miR-3928-3p, hsa-miR-421, hsa-miR-423-3p, hsa-miR-423-5p, hsa-miR-424-5p, hsa-miR-425-3p, hsa-miR-425-5p, hsa-miR-429, hsa-miR-433-3p, hsa-miR-448, hsa-miR-449a, hsa-miR-449b-5p, hsa-miR-449c-5p, hsa-miR-450b-5p, hsa-miR-451a, hsa-miR-454-3p, hsa-miR-455-3p, hsa-miR-483-3p, hsa-miR-484, hsa-miR-485-3p, hsa-miR-485-5p, hsa-miR-488-5p,
hsa-miR-491-5p, hsa-miR-495-3p, hsa-miR-499a-5p, hsa-miR-500a-5p, hsa-miR-503-5p, hsa-miR-504-5p, hsa-miR-505-3p, hsa-miR-505-5p, hsa-miR-510-5p, hsa-miR-519c-3p, hsa-miR-519d-3p, hsa-miR-520h, hsa-miR-522-3p, hsa-miR-524-5p, hsa-miR-532-3p, hsa-miR-532-5p, hsa-miR-548a-3p, hsa-miR-548b-3p, hsa-miR-559, hsa-miR-569, hsa-miR-5787, hsa-miR-590-3p, hsa-miR-605-5p, hsa-miR-608, hsa-miR-612,
hsa-miR-615-3p, hsa-miR-625-3p, hsa-miR-625-5p, hsa-miR-629-5p, hsa-miR-652-3p, hsa-miR-661, hsa-miR-663a, hsa-miR-671-5p, hsa-miR-675-5p, hsa-miR-7-5p, hsa-miR-744-5p, hsa-miR-760, hsa-miR-765, hsa-miR-766-3p, hsa-miR-769-3p, hsa-miR-769-5p, hsa-miR-802, hsa-mir-877, hsa-miR-877-3p, hsa-miR-877-5p, hsa-miR-9-5p, hsa-miR-92a-3p, hsa-miR-92b-3p, hsa-miR-93-3p, hsa-miR-93-5p,
hsa-miR-935, hsa-miR-940, hsa-miR-941, hsa-miR-96-5p, hsa-miR-98-5p, hsa-miR-99a-5p, hsa-miR-99b-5p

microRNA set: GO0003700 sequence specific dna binding transcription factor activity
